Organism: Saccharomyces cerevisiae S288C
Source: Saccharomyces Genome Database phenotype annotations

Genes whose perturbation gives this phenotype (7):
- NEO1 (aminophospholipid-translocating P4-type ATPase NEO1): null, heterozygous diploid, competitive growth, increased sensitivity to the IC50 concentration of 3,4-dichloroaniline relative to wt PMID:36087727
- DBP9 (ATP-dependent DNA/RNA helicase): null, heterozygous diploid, competitive growth, increased sensitivity to the IC50 concentration of 3,4-dichloroaniline relative to wt PMID:36087727
- YLR076C: null, heterozygous diploid, competitive growth, increased sensitivity to the IC50 concentration of 3,4-dichloroaniline relative to wt PMID:36087727
- SPB1 (27S pre-rRNA (guanosine2922-2'-O)-methyltransferase): null, heterozygous diploid, competitive growth, increased sensitivity to the IC20 concentration of 3,4-dichloroaniline relative to wt PMID:36087727
- UTP8 (Utp8p): null, heterozygous diploid, competitive growth, increased sensitivity to the IC50 concentration of 3,4-dichloroaniline relative to wt PMID:36087727
- RDS3 (U2 snRNP complex subunit RDS3): null, heterozygous diploid, competitive growth, increased sensitivity to the IC50 concentration of 3,4-dichloroaniline relative to wt PMID:36087727
- NUP82 (linker nucleoporin NUP82): null, heterozygous diploid, competitive growth, increased sensitivity to the IC50 concentration of 3,4-dichloroaniline relative to wt PMID:36087727

Phenotype: resistance to chemicals: decreased (3,4-dichloroaniline)
Parent terms: is a resistance to chemicals: decreased
